microRNA: cfa-miR-578
Species: Canis lupus familiaris
Database: miRDB v6.0
Method: targets predicted by MirTarget, scored from 50 to 100; a score above 80 is most likely real

Predicted targets, score 80 to 90 (50):
CHTOP, OSTM1, SCG2, DOP1B, CTBP2, UNCX, ASCL1, RPS6KA6, DNM1L, TEX50, CNOT6L, CYYR1, PHLDB2, ORC4, MLLT3, FAM161B, MRE11, SHC4, PPM1E, PTPRB, RAB10, NRP2, NFXL1, PIK3CA, RBM3,
DCAF1, CREG2, NIBAN1, PPP3R1, CLDN20, VEGFA, CDK14, ZNF24, MRAP2, FRAT1, CA5B, ARL8B, OGG1, STXBP6, ALDH2, CLOCK, ZNF655, NMNAT2, TRPM7, RHBG, CEP85L, CWC22, EQTN, PROKR2, TGFB2

Predicted targets, score 90 to 100 (19):
CHL1, CIT, CRYAB, CXCL13, CXCL14, EMB, GLCE, LIN54, MAPK10, MOB1A, MTM1, PDE1A, PGM2L1, PPM1A, PRKAR2B, RAB39A, SLITRK6, SRI, TEX38

Transcript models since retired from RefSeq, score 80 or more (112):
XM_014111678, XM_005638541, XM_014107964, XM_005627034, XM_014115125, XM_014118946, XM_005628493, XM_014111680, XM_014107966, XM_014118703, XM_005619549, XM_014107965, XM_005631967, XM_005623469, XM_014112851, XM_014111216, XM_014118700, XM_005634334, XM_014109786, XM_014117553, XM_014118698, XM_014118699, XM_005627035, XM_014118701, XM_005638028,
XM_005615771, XM_014110834, XM_014122389, XM_014111195, XM_014118702, XM_014118810, XM_005633353, XM_014108914, XM_014113674, XM_014109580, XM_014121675, XM_014110833, XM_014108890, XM_005640372, XM_005640374, XM_014118809, XM_005628664, XM_014118669, XM_005615770, XM_014118027, XM_014108551, XM_014114374, XM_005640373, XM_014108915, XM_005634333,
XM_014106406, XM_014108616, XM_014119147, XM_014110200, XM_005627037, XM_005630957, XM_005631968, XM_014113772, XM_014106499, XM_014110199, XM_014108891, XM_014107967, XM_541017, XM_014110007, XM_014121674, XM_014118028, XM_005627993, XM_014108918, XM_005642281, XM_014111679, XM_014108916, XM_014108886, XM_005628495, XM_014106503, XM_014118812,
XM_014107968, XM_537186, XM_856322, XM_014110836, XM_005628666, XM_014111217, XM_005630834, XM_014118704, XM_014115483, XM_014111917, XM_014119554, XM_850778, XM_014121673, XM_014108917, XM_014106504, XM_005628168, XM_014109787, XM_005624991, XM_014121672, XM_014121818, XM_014110006, XM_014115941, XM_005628665, XM_005634332, XM_005631943,
XM_005627992, XM_014110201, XM_536091, XM_014111218, XM_005623282, XM_014120772, XM_005627039, XM_005618675, XM_005627994, XM_005617068, XM_014118697, XM_014113773
